Organism: Macaca mulatta
Source: Gene Ontology annotations
Aspect: cellular component
Evidence codes: IBA biological aspect of ancestor; IEA electronic annotation

Genes annotated directly (2):
- NEK8 (NIMA related kinase 8): located in, IEA
- NPHP3 (nephrocystin 3): is active in, IBA | located in, IEA

GO term: ciliary inversin compartment
Proximal part of the ciliary shaft to which the inversin protein (also called Inv) specifically localizes. The inversin compartment appears to have a different protein composition than the rest of the cilium, although there is no structure that separates it form the distal part of the cilium.
Identifier: GO:0097543
Synonyms: cilial inversin compartment; cilium inversin compartment; flagellar inversin compartment; flagellum inversin compartment; Inv compartment of the cilium
Parent terms: is a cellular anatomical structure; part of cilium
